Organism: Rattus norvegicus
Source: miEAA, miRTarBase mature

microRNAs (2):
rno-miR-23a-3p rno-miR-27a-3p

microRNA set: Trim63
